Organism: Escherichia coli K-12 MG1655
Source: iModulonDB, dataset precise815
Method: independent component analysis of an RNA expression compendium
Expression variance explained: 0.17%

Member genes:
- sulA (b0958): cell division inhibitor SulA [Cell cycle control, cell division, chromosome partitioning]
- polB (b0060): DNA polymerase II [Replication, recombination and repair]
- dinB (b0231): DNA polymerase IV [Replication, recombination and repair]
- uvrB (b0779): excision nuclease subunit B [Replication, recombination and repair]
- dinI (b1061): DNA damage-inducible protein I [Replication, recombination and repair]
- umuD (b1183): DNA polymerase V protein UmuD [Transcription]
- umuC (b1184): DNA polymerase V catalytic protein [Replication, recombination and repair]
- cho (b1741): endonuclease of nucleotide excision repair [Replication, recombination and repair]
- yebF (b1847): secreted protein YebF [Function unknown]
- yebG (b1848): DNA damage-inducible protein YebG [Function unknown]
- recN (b2616): DNA repair protein RecN [Replication, recombination and repair]
- recX (b2698): RecA inhibitor RecX [Function unknown]
- recA (b2699): DNA recombination/repair protein RecA [Replication, recombination and repair]
- dinD (b3645): DNA damage-inducible protein D [Function unknown]
- rmuC (b3832): putative recombination limiting protein RmuC [Function unknown]
- lexA (b4043): DNA-binding transcriptional repressor LexA [Transcription]
- dinF (b4044): DNA damage-inducible protein F [Defense mechanisms]
- uvrA (b4058): excision nuclease subunit A [Replication, recombination and repair]

iModulon: LexA iModulon
Regulator: LexA
Category: DNA Damage
Overlap with the known regulon: precision 56%, recall 43%
